Organism: Arabidopsis thaliana
Source: miEAA, miRBase Pubmed precursor

microRNAs (37):
- ath-MIR156a
- ath-MIR156b
- ath-MIR156c
- ath-MIR156d
- ath-MIR156e
- ath-MIR156f
- ath-MIR157a
- ath-MIR157b
- ath-MIR157c
- ath-MIR157d
- ath-MIR158a
- ath-MIR159a
- ath-MIR159b
- ath-MIR160a
- ath-MIR160b
- ath-MIR160c
- ath-MIR161
- ath-MIR162a
- ath-MIR162b
- ath-MIR164a
- ath-MIR164b
- ath-MIR165a
- ath-MIR165b
- ath-MIR166a
- ath-MIR166b
- ath-MIR166c
- ath-MIR166d
- ath-MIR166e
- ath-MIR166f
- ath-MIR166g
- ath-MIR167a
- ath-MIR167b
- ath-MIR168a
- ath-MIR168b
- ath-MIR169a
- ath-MIR170
- ath-MIR171a

microRNA set: 12202040
